Organism: Macaca mulatta
Source: Gene Ontology annotations
Aspect: biological process
Evidence codes: IEA electronic annotation

Genes annotated directly (1):
- WAPL (WAPL cohesin release factor): involved in, IEA

Further genes annotated to more specific terms (4):
- ATRX (ATRX chromatin remodeler)
- NAA10 (N-alpha-acetyltransferase 10, NatA catalytic subunit)
- TNKS (tankyrase)
- TRIR (telomerase RNA component interacting RNase)

GO term: negative regulation of sister chromatid cohesion
Any process that stops, prevents, or reduces the frequency, rate or extent of sister chromatid cohesion.
Identifier: GO:0045875
Synonyms: down regulation of sister chromatid cohesion; down-regulation of sister chromatid cohesion; downregulation of sister chromatid cohesion
Parent terms: is a regulation of sister chromatid cohesion; is a negative regulation of cell cycle process; is a negative regulation of chromosome organization
Regulates: negatively regulates sister chromatid cohesion
Child terms with annotated genes: negative regulation of maintenance of sister chromatid cohesion (4)
